Organism: Mus musculus
Source: MSigDB 2026.2.Mm, GO biological process

Members (75):
- Wdr44 (WD repeat domain 44)
- Exoc2 (exocyst complex component 2)
- Golph3l (golgi phosphoprotein 3-like)
- Steap2 (six transmembrane epithelial antigen of prostate 2)
- Gdi1 (GDP dissociation inhibitor 1)
- Golga7 (golgin A7)
- Prepl (prolyl endopeptidase-like)
- Sptbn1 (spectrin beta, non-erythrocytic 1)
- Rab31 (RAB31, member RAS oncogene family)
- Lyplal1 (lysophospholipase-like 1)
- Sys1 (SYS1 Golgi-localized integral membrane protein homolog (S. cerevisiae))
- Llgl1 (LLGL1 scribble cell polarity complex component)
- Aldh7a1 (aldehyde dehydrogenase family 7, member A1)
- Rab10 (RAB10, member RAS oncogene family)
- Cnst (consortin, connexin sorting protein)
- Rack1 (receptor for activated C kinase 1)
- Vamp5 (vesicle-associated membrane protein 5)
- Rab26 (RAB26, member RAS oncogene family)
- Acsl3 (acyl-CoA synthetase long-chain family member 3)
- Rab11a (RAB11A, member RAS oncogene family)
- Arf1 (ARF GTPase 1)
- Nsf (N-ethylmaleimide sensitive fusion protein)
- Gga2 (golgi associated, gamma adaptin ear containing, ARF binding protein 2)
- Phaf1 (phagosome assembly factor 1)
- Arfgef2 (ARF guanine nucleotide exchange factor 2)
- Rnf115 (ring finger protein 115)
- Dnm2 (dynamin 2)
- Bbs2 (Bardet-Biedl syndrome 2)
- Macf1 (microtubule-actin crosslinking factor 1)
- Bbs1 (Bardet-Biedl syndrome 1)
- Exoc6 (exocyst complex component 6)
- Vps35l (VPS35 endosomal protein sorting factor like)
- Akt1 (Akt serine/threonine kinase 1)
- Ccdc22 (coiled-coil domain containing 22)
- Blzf1 (basic leucine zipper nuclear factor 1)
- Rab13 (RAB13, member RAS oncogene family)
- Amn (amnionless)
- Sec16a (SEC16 homolog A, endoplasmic reticulum export factor)
- Stxbp5 (syntaxin binding protein 5 (tomosyn))
- Arfrp1 (ARF related protein 1)
- Ank3 (ankyrin 3, epithelial)
- Golph3 (golgi phosphoprotein 3)
- Cln3 (CLN3 lysosomal/endosomal transmembrane protein, battenin)
- Golga4 (golgin A4)
- Optn (optineurin)
- Sort1 (sortilin 1)
- Llgl2 (LLGL2 scribble cell polarity complex component)
- Stxbp5l (syntaxin binding protein 5-like)
- Exoc8 (exocyst complex component 8)
- Ccdc93 (coiled-coil domain containing 93)
- Vamp2 (vesicle-associated membrane protein 2)
- Krt18 (keratin 18)
- Chic2 (cysteine-rich hydrophobic domain 2)
- Rab11fip3 (RAB11 family interacting protein 3 (class II))
- Rab34 (RAB34, member RAS oncogene family)
- Vamp4 (vesicle-associated membrane protein 4)
- Gga1 (golgi associated, gamma adaptin ear containing, ARF binding protein 1)
- Lpar1 (lysophosphatidic acid receptor 1)
- Cttn (cortactin)
- Arl3 (ADP-ribosylation factor-like 3)
- Lypla1 (lysophospholipase 1)
- Vamp3 (vesicle-associated membrane protein 3)
- Exoc4 (exocyst complex component 4)
- Cep19 (centrosomal protein 19)
- Ywhae (tyrosine 3-monooxygenase/tryptophan 5-monooxygenase activation protein, epsilon polypeptide)
- Pkdcc (protein kinase domain containing, cytoplasmic)
- Rabep1 (rabaptin, RAB GTPase binding effector protein 1)
- Tm9sf4 (transmembrane 9 superfamily member 4)
- Atp2c1 (ATPase, Ca++-sequestering)
- Csk (c-src tyrosine kinase)
- Commd1 (COMM domain containing 1)
- Kif13a (kinesin family member 13A)
- Exoc1 (exocyst complex component 1)
- Gga3 (golgi associated, gamma adaptin ear containing, ARF binding protein 3)
- Exoc6b (exocyst complex component 6B)

Gene set: GOBP_GOLGI_TO_PLASMA_MEMBRANE_TRANSPORT
Golgi to plasma membrane transport
Exact source: GO:0006893
